Gene list: Toll receptor signaling pathway Homo sapiens P00054
Species: Homo sapiens
Database: Enrichr library Panther 2016
Set type: genes taking part in a curated pathway
Resource: http://www.pantherdb.org/pathway/

Genes (49):
CD14, CHUK, ECSIT, ELK1, IFNB1, IKBKB, IKBKE, IL18, IRAK1, IRAK3, IRAK4, IRF3, JUN, LY96, MAP2K1, MAP2K2, MAP2K3, MAP3K7, MAP3K8, MAPK14, MAPK3, MAPK8, MAPK9, MYD88, NFKB2,
NFKBIA, NFKBIE, PEDS1-UBE2V1, PTGS2, RELA, TAB1, TANK, TBK1, TICAM1, TIRAP, TLR10, TLR2, TLR3, TLR4, TLR6, TLR7, TLR8, TLR9, TMED7-TICAM2, TNFAIP3, TOLLIP, TRAF6, UBE2N, UBE2NL
